GO term: positive regulation of clathrin coat assembly
Species: Mus musculus
Database: Gene Ontology annotations
Description: Any process that activates or increases the frequency, rate or extent of clathrin coat assembly.
Identifier: GO:1905445
Synonyms: positive regulation of clathrin cage assembly; up regulation of clathrin cage assembly; up regulation of clathrin coat assembly; up-regulation of clathrin cage assembly; up-regulation of clathrin coat assembly; upregulation of clathrin cage assembly
Parent terms: is a positive regulation of protein-containing complex assembly; is a regulation of clathrin coat assembly
Regulates: positively regulates clathrin coat assembly
Aspect: biological process
Evidence codes: IDA direct assay; ISO sequence orthology

Genes annotated directly (4):
- Caly (calcyon neuron-specific vesicular protein): involved in, ISO
- Epn1 (epsin 1): involved in, ISO
- Hip1r (huntingtin interacting protein 1 related): involved in, IDA PMID:15533940
- Snap91 (synaptosomal-associated protein 91): involved in, ISO
